# ubiquitin-protein transferase regulator activity

Organism: Canis lupus familiaris
Source: Gene Ontology annotations
Aspect: molecular function
Evidence codes: IEA electronic annotation

Binds to and modulates the activity of a ubiquitin-protein transferase, an enzyme that catalyzes the covalent attachment of ubiquitin to lysine in a substrate protein.

Genes annotated directly (2):
- TRIB2 (tribbles pseudokinase 2): enables, IEA
- TRIB3 (tribbles pseudokinase 3): enables, IEA

Further genes annotated to more specific terms (17):
BMI1, CBX8, CDC20, CDC20B, FBXO43, FBXO5, FBXW7, FZR1, GLMN, LIMK1, LOC119877539, OTUB1, PEX12, PIN1, RING1, RPL23, SKP1

Identifier: GO:0055106
Parent terms: is a enzyme regulator activity
Child terms with annotated genes: ubiquitin-protein transferase inhibitor activity (6); ubiquitin-protein transferase activator activity (12)
